# protein linear polyubiquitination

Organism: Danio rerio
Source: Gene Ontology annotations
Aspect: biological process
Evidence codes: ISS sequence or structural similarity

A protein ubiquitination process in which a linear polymer of ubiquitin, formed by the amino-terminal methionine (M1) of one ubiquitin molecule and by the carboxy-terminal glycine (G76) of the next, is added to a protein.

Genes annotated directly (1):
- shrprbck1r (sharpin and rbck1 related): involved in, ISS

Identifier: GO:0097039
Parent terms: is a protein polyubiquitination
